neurotrophin TRKA receptor binding (GO:0005168)
Mus musculus, miEAA, GO Annotations indirect mature

microRNAs (27):
- mmu-miR-1968-5p
- mmu-miR-466i-5p
- mmu-miR-539-3p
- mmu-miR-103-3p
- mmu-miR-466k
- mmu-miR-340-5p
- mmu-miR-467f
- mmu-miR-466m-3p
- mmu-miR-466f-3p
- mmu-miR-466i-3p
- mmu-miR-362-3p
- mmu-miR-381-3p
- mmu-miR-3102-5p
- mmu-miR-3095-5p
- mmu-miR-466l-3p
- mmu-miR-466d-5p
- mmu-miR-466o-3p
- mmu-miR-669f-3p
- mmu-miR-297a-5p
- mmu-miR-15a-5p
- mmu-miR-208a-5p
- mmu-miR-3971
- mmu-miR-466l-5p
- mmu-miR-873a-5p
- mmu-miR-425-5p
- mmu-miR-324-3p
- mmu-miR-329-3p
